# AAA ATPase core

Organism: Homo sapiens
Source: Enrichr library Pfam InterPro Domains
Set type: genes whose proteins contain a domain or belong to a family
Resource: ftp://ftp.ebi.ac.uk/pub/databases/interpro/

Genes (48):
SPG7 PEX6 ATAD5 DRC11 FIGNL2 RFC5 CHTF18 TRIP13 RUVBL2 RUVBL1 PSMC2 PSMC5 ATAD1 PEX1 KATNA1 CDC6 TAF9 ATAD2B PSMC6 RFC1 SPAST AFG3L2 KATNAL1 ORC1 PSMC4
IPR003959 ATAD3C VCP KATNAL2 WRNIP1 BCS1L VPS4B AFG2B ATAD3B PSMC3 ATAD3A RFC4 PSMC1 LONP2 LONP1 VPS4A FIGN ATAD2 NVL YME1L1 AFG2A FIGNL1 RFC2
